# dystroglycan binding

Organism: Caenorhabditis elegans
Source: Gene Ontology annotations
Aspect: molecular function
Evidence codes: IPI physical interaction

Binding to dystroglycan, a glycoprotein found in non-muscle tissues as well as in muscle tissues, often in association with dystrophin. The native dystroglycan cleaved into two non-covalently associated subunits, alpha (N-terminal) and beta (C-terminal).

Genes annotated directly (1):
- agr-1 (Agrin): enables, IPI with UniProtKB:A4VAR9 PMID:17710131

Identifier: GO:0002162
Parent terms: is a protein binding
